Transcription factor: Mitf (melanogenesis associated transcription factor) (part 1 of 2)
Species: Mus musculus
Database: UniBind robust binding sites
Method: ChIP-seq peaks with a well-placed motif match, within 1000 bases of a transcription start site; from most of the collection's experiments

Genes with a site, most supported first (4998):
Lypla1, Gm37988, Atp6v1h, Pcmtd1, Rrs1, Vcpip1, Gm39590, Tcf24, ENSMUSG00000104025, Tram1, Lactb2, Ly96, Mcm3, Gm10222, Gm28439, Gm28438, Lmbrd1, Spata31e2, Phf3, Ptp4a1, Zfp451, Imp4, Vma22, Fam168b, Neurl3,
Arid5a, Kansl3, ENSMUSG00000077939, Cox5b, Actr1b, Tmem131, Mrpl30, Mitd1, Eif5b, Txndc9, Rev1, Cnot11, Rnf149, Creg2, ENSMUSG00000102985, ENSMUSG00000041878, Tgfbrap1, Fhl2, Tpp2, Tex30, Gulp1, Wdr75, Nabp1, Gm31812, Gls,
Nemp2, Hibch, Stk17b, Hspd1, Hspe1, Bzw1, Ndufb3, Hycc2, Gm20257, Als2, Fzd7, Wdr12, Cyp20a1, Fastkd2, Mdh1b, Klf7, Ccnyl1, 2810408I11Rik, Pikfyve, Idh1, Ikzf2, Atic, ENSMUSG00000093956, Xrcc5, Arpc2,
Gm29358, Pnkd, Zfp142, Bcs1l, ENSMUSG00000093155, Ttll4, Cnppd1, Retreg2, Tuba4a, Stk11ip, Scg2, Wdfy1, ENSMUSG00000104497, Cul3, Dock10, Mff, ENSMUSG00000097564, Mir8096, Gpr55, Armc9, Nucleolin, ENSMUSG00000073627, Dis3l2, Gigyf2, Dgkd,
Gm19582, Hjurp, Arl4c, Cops8, Gm28199, Ube2f, Ilkap, Per2, Ift54, Gm37036, Hdac4, Otos, Capn10, Mterf4, Gm28535, Pask, Ppp1r7, Septin2, Hdlbp, Sept2, Farp2, Thap4, Atg4b, Dtymk, Relch,
Pign, Phlpp1, Gm20753, Bcl2, Kdsr, Vps4b, Tsn, Rnu4atac, ENSMUSG00000107722, Ralb, Gm27184, Tmem185b, Steap3, Ccdc93, Actr3, Slc35f5, Gm37772, Ubxn4, Lct, Pfkfb2, Gm29427, Yod1, Dyrk3, Rassf5, Slc41a1,
Rab29, Elk4, Klhdc8a, F730311O21Rik, Rbbp5, 6030442K20Rik, Ppp1r15b, Gm26616, Zbed6, Zc3h11a, Rabif, Ppp1r12b, Ptprv, Arl8a, Ipo9, Ddx59, 9230116N13Rik, Gm4258, Dennd1b, Gm37045, Cdc73, Glrx2, Uchl5, Ro60, Gm29170,
Rgs1, Gm47996, Ivns1abp, ENSMUSG00000100954, Rnf2, ENSMUSG00000103238, 1700025G04Rik, Tsen15, Smg7, Gm38009, Gm46246, Rnasel, C230024C17Rik, Glul, Teddm2, Mir8114, Gm28286, A830008E24Rik, Ier5, Mr1, Stx6, BC034090, Acbd6, Qsox1, Cep350,
ENSMUSG00000102833, Tor1aip2, Soat1, Abl2, Tor3a, Fam20b, ENSMUSG00000049881, Rasal2, Rc3h1, Zbtb37, Gas5, Gm26224, Prdx6, Gm37638, Suco, Pigc, Gm38304, Mettl13, Vamp4, Prrc2c, Atp1b1, Sft2d2, Mpc2, Dcaf6, Creg1,
ENSMUSG00000102363, Gm37856, Tada1, Fam78b, Gm16701, ENSMUSG00000102548, Uck2, ENSMUSG00000102909, Tmco1, ENSMUSG00000088246, Aldh9a1, Uap1, Gm37748, Gm37502, Atf6, ENSMUSG00000053925, Dusp12, Gm26620, Mpz, Sdhc, Dedd, Pfdn2, Nit1, Arhgap30, Usf1,
Alyref2, ENSMUSG00000094668, ENSMUSG00000091993, Dcaf8, Igsf8, ENSMUSG00000104351, Cfap45, Or10j3b, Opn3, Chml, ENSMUSG00000103367, Drc8, Smyd3, Sccpdh, Ahctf1, ENSMUSG00000073486, Parp1, Sde2, Nvl, Cnih4, Wdr26, Cnih3, Lbr, Srp9, Degs1,
ENSMUSG00000102234, Capn2, Gm37542, Aida, Brox, Rab3gap2, Iars2, Gm37785, Rrp15, ENSMUSG00000097784, Smyd2, D730003I15Rik, Ppp2r5a, Ints7, Dtl, Lpgat1, Slc30a1, Rcor3, Hhat, Hsd11b1, Gm32250, ENSMUSG00000099208, Zbtb2, Rmnd1, Dcph1,
Esr1, Fbxo5, Cnksr3, Pcmt1, Lats1, Ppil4, Ginm1, Gm48614, 4930598N05Rik, Gm48324, Rab32, Shprh, Fbxo30, ENSMUSG00000097007, Epm2a, Stx11, Fuca2, Abracl, Gm48483, Tnfaip3, Pex7, Bclaf1, ENSMUSG00000069713, Mtfr2, ENSMUSG00000111006,
Gm48189, Tbpl1, LOC139637970, Rps12, Gm23130, Epb41l2, Echdc1, ENSMUSG00000110830, Rnf146, Gm30698, Cenpw, Tspyl1, Rev3l, Traf3ip2os1, Gm25613, Rpf2, Fig4, Ak9, Zbtb24, Cd164, Afg1l, Snx3, Ostm1, ENSMUSG00000111171, Bend3,
Atg5, Prep, Ascc3, ENSMUSG00000112212, Gm49339, Lilrb4b, Lilrb4a, Hsf2, 4930467K11Rik, Lims1, Ranbp2, Ccdc138, P4ha1, Micu1, Dnajb12, Anapc16, Ascc1, Unc5b, Gm36750, Sgpl1, Lrrc20, D830039M14Rik, Hk1, Hk1os, Supv3l1,
4930507D05Rik, Vps26a, Ddx21, Gm47257, Ddx50, Ccar1, Rufy2, Hnrnph3, Pbld2, Herc4, ENSMUSG00000045391, Sirt1, Reep3, Ado, Rhobtb1, A930033H14Rik, Tfam, Ipmk, Zwint, Gnaz, Rab36, Cabin1, Ddt, Gstt2, Mif,
Prmt2, Lss, Pofut2, Gm10941, Itgb2, Sumo3, Gm49325, Ube2g2, Trappc10, ENSMUSG00000112433, Agpat3, Gm47992, Rrp1, Cstb, Pdxk, Hacl2, Plpp2, Tpgs1, Bsg, Gm25794, Polrmt, Rnf126, Ptbp1, E130317F20Rik, Plppr3,
Arid3a, Wdr18, Tmem259, Arhgap45, Polr2e, Gpx4, Sbno2, Cbarp, Atp5f1d, Midn, Fam174c, Ndufs7, Gamt, Dazap1, Rps15, Mex3d, Mbd3, Tcf3, Klf16, Adat3, Scamp4, Csnk1g2, Mknk2, Ap3d1, Sf3a2,
Plekhj1, Timm13, Slc39a3, Sgta, Thop1, Zbtb7a, Pias4, Zfr2, Matk, Apba3, Mrpl54, Tjp3, Pip5k1c, Mfsd12, Dohh, Gna15, Gm47697, Tle6, Gm4924, Uqcc6, Nfyb, 1700028I16Rik, Slc41a2, Nopchap1, Washc4,
Ric8b, Cry1, Rtcb, Fbxo7, ENSMUSG00000097692, 1810014B01Rik, Hsp90b1, Ttc41, ENSMUSG00000092686, ENSMUSG00000054027, Gnptab, Utp20, Nedd1, Mir7688, Amdhd1, Ccdc38, Metap2, Gm16155, ENSMUSG00000089146, Socs2, 5730420D15Rik, Mrpl42, Ube2n, Poc1b, ENSMUSG00000112082,
Gm34983, Ccdc59, Mettl25, Csrp2, Gm48851, Rpl6l, Osbpl8, Phlda1, Krr1, Glipr1, Tbc1d15, Rab21, ENSMUSG00000112301, Tmem19, Thap2, Zfc3h1, Mdm2, Slc35e3, Cand1, Gm48435, Gns, Tbk1, Xpot, Kics2, Ppm1h,
Mir8104, Avil, Tsfm, Mettl1, Eef1akmt3, Cdk4, Slc26a10, Pip4k2c, Dctn2, Ddit3, ENSMUSG00000092384, LOC139637967, Mars1, Stat6, Nab2, ENSMUSG00000040195, Naca, Spryd4, Stat2, Cs, Coq10a, Myl6b, Zc3h10, Pa2g4, Ikzf4,
Gm26876, Rab5b, Cdk2, Cd63, Bloc1s1, Tespa1, Drg1, Rnf185, 8430429K09Rik, 4921536K21Rik, Dusp18, Tcn2, Pes1, Sec14l2, Osm, Mtmr3, Thoc5, Ewsr1, Rhbdd3, Znrf3, Xbp1, Urgcp, Ube2d-ps, Ogdh, Ppia,
ENSMUSG00000086839, Purb, Snora9, Snhg15, Ccm2, Gm24000, Tbrg4, Tns3, Zpbp, Ppp3r1, Meis1, Actr2, Tmem17, Gm12053, ENSMUSG00000092626, B3gnt2, Usp34, Sanbr, Pus10, Pex13, Rel, ENSMUSG00000032985, Ppp4r3b, ENSMUSG00000086725, Ccdc88a,
Prorsd1, ENSMUSG00000085165, Rps27a, Clhc1, Gm12092, Sptbn1, Psme4, Bod1, Nprl3, Ubtd2, Stk10, Efcab9, Npm1, Dock2, Spdl1, Pank3, Rars1, Mat2b, Nudcd2, Hmmr, Gm12148, Pwwp2a, Ttc1, Ublcp1, ENSMUSG00000092889,
Clint1, Havcr2, Zfp62, Mgat1, Or2y1g, Cnot6, Mapk9, Rnf130, Gm12195, Mrnip, Mgat4b, Maml1, Canx, Rufy1, Clk4, Msantd5l, Hnrnpab, Nhp2, Rmnd5b, N4bp3, D930048N14Rik, Sec24a, Sar1b, Jade2, Xtbd1,
Ube2b, Gm12204, Ppp2ca, ENSMUSG00000093006, Hspa4, Aff4, Il4, Rad50, Mir7671, Carinh, Slc22a5, ENSMUSG00000084212, Fnip1, Rapgef6, ENSMUSG00000086039, Hint1, Anxa6, Slc36a1os, Slc36a1, G3bp1, Gm24253, ENSMUSG00000084169, Larp1, Cnot8, Sh3bp5l,
Zfp672, Or2t43, Zfp39, ENSMUSG00000086063, Rnf187, Trim17, H2ac25, H2bc26, ENSMUSG00000106175, Mrpl55, 2610507I01Rik, 2310033P09Rik, ENSMUSG00000072898, Nlrp3, Flcn, ENSMUSG00000087249, Cops3, Pemt, Rai1, Tom1l2, Drc3, Gid4, Atpaf2, Drg2, Alkbh5,
Top3a, Smcr8, Shmt1, Dhrs7b, Natd1, Aldh3a1, Mapk7, B9d1, ENSMUSG00000060808, Sack1g, Akap10, Specc1, Cenpv, Ubb, ENSMUSG00000087120, Trpv2, Snord49b, Snord49a, 2410006H16Rik, Tvp23b, Map2k4, Adprm, Sco1, Gas7, Stx8,
Cfap52, Myh10, Ndel1, Rpl26, Pfas, Ctc1, Aurkb, Per1, Rnf227, Cyb5d1, Naa38, Fxr2, Eif4a1, Senp3, Tnfsf13os, Tnfsfm13, Tnfsf12, Zbtb4, Nlgn2, Tmem256, Mybbp1a, Spns2, Spns3, Ankfy1, Cluh,
Mettl16, Hic1, Dph1, Rpa1, Smyd4, Wdr81, Inpp5k, Crk, Tlcd3a, Dbil5, Gemin4, Glod4, Mrm3, Git1, Gm10392, Taok1, Myo18a, Phf12, Dhrs13, Dhrs13os, Traf4, Poldip2, Vma12, Ift20, Tnfaip1,
Tmem97, Lgals9, ENSMUSG00000085941, Ksr1, Wsb1, ENSMUSG00000070354, Evi2a, Rab11fip4os1, Suz12, Crlf3, Cdk5r1, ENSMUSG00000109297, Rffl, ENSMUSG00000064856, AA465934, Ccl6, Ccl3, Heatr6, Synrg, Tada2a, Aatf, Mrm1, Dhrs11, 4930502E09Rik, Ggnbp2,
Myo19, Pigw, Usp32, Ppm1d, Rnft1, Vmp1, Ptrh2, Cltc, Dhx40, Mmd, Hlf, Cox11, Stxbp4, Utp18, Mbtd1, Nme2, Nme1, Nme1-nme2, Spag9, B230206L02Rik, Luc7l3, Lrrc59, Mrpl27, Eme1, Pdk2,
Dlx4, Kat7, Gm11520, Phb1, Zfp652, Zfp652os, Phospho1, ENSMUSG00000085578, 4833417C18Rik, Atp5mc1, Snx11, Nfe2l1, Cdk5rap3, D030028A08Rik, Pnpo, Kpnb1, Mrpl45, ENSMUSG00000085586, ENSMUSG00000093004, Cisd3, Cwc25, Snora21, Rpl23, Lasp1, Rpl19,
Cdk12, Mien1, Gm12352, Zpbp2, Ormdl3, Gm12359, Casc3, Rara, Smarce1, Eif1, Klhl11, Odad4, Rab5c, Stat5a, Stat3, Atp6v0a1, Naglu, Psme3, Vat1, ENSMUSG00000065944, Dhx8, Etv4, 4930417O22Rik, Dusp3, Cfap97d1,
G6pc3, Hdac5, Mir8101, Asb16, Atxn7l3, Grn, Itga2b, Gpatch8, Dcakd, Arhgap27, Gosr2, C130046K22Rik, Kansl1, Mettl2, Tlk2, ENSMUSG00000099681, Tanc2, Kcnh6, Taco1, ENSMUSG00000085255, Ftsj3, Psmc5, Smarcd2, Tcam1, Scn4a,
Icam2, Tex2, Pecam1, Milr1, Polg2, Cep95, Ddx5, Smurf2, ENSMUSG00000099125, 1810010H24Rik, Bptf, Nol11, Psmd12, Gm11656, ENSMUSG00000082544, Axin2, Gna13, Gm11696, Arsg, Slc16a6, Slc39a11, Dnai2, Cd300a, Fdxr, Fads6,
Gga3, Mrps7, Tsen54, Galk1, H3f3b, Unk, Wbp2, Trim65, Acox1, Ten1, Exoc7, Rnf157, Jmjd6, Mettl23, Mfsd11, Srsf2, Septin9, Tnrc6c, Tmc8, Birc5, Pgs1, Cyth1, Usp36, Cant1, Cbx2,
Cbx4, Ccdc40, Tbc1d16, Gaa, Eif4a3, Sgsh, Slc26a11, Mir1932, Endov, A930037H05Rik, Chmp6, Aatk, Bahcc1, 0610009L18Rik, Actg1, Nploc4, Mrpl12, Mcrip1, P4hb, Arhgdia, ENSMUSG00000102881, Alyref, Anapc11, Pcyt2, Mafg,
Aspscr1, Fasn, Ccdc57, Narf, Wdr45b, Fn3k, Tbcd, Qtgal, Metrnl, Rab10os, Gm26520, Asxl2, 1110002L01Rik, Dtnb, Dnmt3aos, Dnajc27, Cenpo, Ptrhd1, Itsn2, Gm3625, Mfsd2b, Atad2b, Hs1bp3, Laptm4a, Ttc32,
Smc6, Gen1, Trib2, ENSMUSG00000097580, Gm48607, Lpin1, Ntsr2, Slc66a3, Hpcal1, Cpsf3, ENSMUSG00000062352, Ywhaq, Gm4419, Klf11, Kidins220, ENSMUSG00000113774, Rps7, Adi1, Gm25408, Bcap29, Hbp1, Prkar2b, Pik3cg, Nampt, Sypl1,
4933406C10Rik, Atxn7l1, F730043M19Rik, Snx13, Ahr, Gm48236, Ifrd1, Gm7008, Mir1938, Dock4, Zfp277, Dnajb9, Mir5627, Hectd1, Heatr5a, ENSMUSG00000096349, Cfl2, ENSMUSG00000113209, Baz1a, Gm20403, Psma6, Mipol1, Prps1l3, Trappc6b, Mia2,
Gm527, Klhl28, Togaram1, Prpf39, Fkbp3, Arf6, ENSMUSG00000052673, Vcpkmt, L2hgdh, Dmac2l, Sav1, Nin, Pygl, Psma3, Timm9, 2700049A03Rik, L3hypdh, Pcnx4, Dhrs7, Prkch, Hif1a, Wdr89, Sgpp1, Mthfd1, Gm47525,
Zbtb1, Zbtb25, Hspa2, 4930426I24Rik, Fntb, Churc1, Gm47218, Max, Pals1, Atp6v1d, Eif2s1, Tmem229b, Vti1b, Rad51b, Zfyve26, ENSMUSG00000097729, Actn1, Erh, Slc39a9, Susd6, Gm47941, Srsf5, ENSMUSG00000112880, Cox16, S2bpcox16,
Synj2bp, Gm17191, ENSMUSG00000091947, Sipa1l1, Gm48242, Rbm25, Psen1, Pnma1, ENSMUSG00000113776, Mideas, Ptgr2, Entpd5, Bbof1, Isca2, Npc2, Ylpm1, Pgf, Mlh3, Tmed10, Gm47819, Batf, Ttll5, Erg28, Cipc, Gstz1,
Pomt2, Tmed8, Samd15, Ahsa1, Vipas39, ENSMUSG00000106561, Gtf2a1, Flrt2, Galc, Gm47439, Ptpn21, Zc3h14, Gm47109, Foxn3, 1700064M15Rik, Calm1, Gm10432, Ttc7b, Dglucy, Ppp4r3a, D130020L05Rik, Atxn3, Lyset, Moap1, Btbd7,
Serpina3g, Glrx5, ENSMUSG00000088789, ENSMUSG00000113722, Vrk1, Yy1, Gm34220, Slc25a29, Mir345, Wars1, Wdr25, Gm26912, Tecpr2, Cinp, Gm48405, Rcor1, Tnfaip2, Eif5, Coa8, Bag5, Gm15996, Klc1, Zfyve21, Xrcc3, 5033406O09Rik,
Inf2, ENSMUSG00000103898, Clba1, Brf1, 9230104M06Rik, Pacs2, Zfp386, Ncapg2, D430020J02Rik, Gdi2, Gm48838, Net1, Akr1c13, ENSMUSG00000086265, Klf6, Pitrm1, Gtpbp4, Gm28155, Dip2c, B3galnt2, Yae1d1, Gm48778, Vps41, Zscan12, Zscan26,
Zkscan8, H2ac14-ps, ENSMUSG00000105238, H2bc14, H2ac15, H2bc15, ENSMUSG00000105580, H2bc12, H2ac12, ENSMUSG00000104608, ENSMUSG00000113440, H1f4, Slc17a4, Carmil1, Ripor2, Acot13, Tdp2, Mrs2, ENSMUSG00000113216, E2f3, Exoc2, ENSMUSG00000056257, Wrnip1, Nqo2, Gm47065,
Gm47076, Pxdc1, Gm15908, Cdyl, Rreb1, Ssr1, Dsp, ENSMUSG00000103789, Txndc5, ENSMUSG00000114638, Slc35b3, ENSMUSG00000096932, Gm48192, Tmem170b, ENSMUSG00000100071, Tbc1d7, Sirt5, Nol7, ENSMUSG00000112983, Gm33195, Dtnbp1, Mylip, Cap2, ENSMUSG00000114752, Nup153,
Nhlrc1, Tpmt, Kdm1b, ENSMUSG00000097375, Ninj1, Fgd3, Bicd2, Cenpp, Nol8, Gm47977, Fbxw17, Nxnl2, Cks2, Gadd45g, Diras2, Sptlc1, Drd1, Sfxn1, 4833439L19Rik, Cltb, Faf2, Rnf44, Zfp346, Nsd1, Rab24,
Lman2, Dok3, Ddx41, ENSMUSG00000114633, Tmed9, B4galt7, Ddx46, B230219D22Rik, Macroh2a1, Smad5, ENSMUSG00000098328, ENSMUSG00000098614, ENSMUSG00000098732, Gkap1, Hnrnpk, Rmi1, ENSMUSG00000021557, ENSMUSG00000114526, Naa35, Gm47246, Isca1, ENSMUSG00000089875, Dapk1, Ctla2b, Gm49392,
Ctla2a, Gm49391, Gm47602, Fancc, ENSMUSG00000102282, Ercc6l2, Zfp367, Gm47513, Ctsl, Uqcrb, Ramacl, Ptdss1, Mterf3, Zfp455, Zfp729b, Zfp729a, ENSMUSG00000114923, ENSMUSG00000044081, Zfp65, Srd5a1, Nsun2, Mrpl36, Clptm1l, Trip13, Brd9,
Cep72, Ahrr, Sdha, Ccdc127, Erap1, Rfesd, Gpr150, Arsk, Skic3, Arrdc3, ENSMUSG00000089827, Polr3g, Mblac2, Cetn3, ENSMUSG00000097793, Ccnh, Rasa1, ENSMUSG00000089940, Tmem167, Xrcc4, Rps23, Mtx3, Tent2, Homer1, Wdr41,
ENSMUSG00000113631, F2rl2, Gm50469, Hexb, Enc1, Ankra2, Utp15, Fcho2, Tnpo1, ENSMUSG00000114282, Mccc2, Gtf2h2, Rad17, ENSMUSG00000052293, ENSMUSG00000078941, Cdk7, Kdg4, Cd180, Srek1, Erbin, Nln, Sgtb, Cwc27, Srek1ip1, Rgs7bp,
Rnf180, Dimt1, Kif2a, 3830408C21Rik, Rps3a3, Gpbp1, Mtrex, Dhx29, Ccno, Snx18, Pelo, Gm10734, Gm18945, Pdhb, Kctd6, Cfap20dc, 4930455B14Rik, Fhit, Il3ra, Gm48860, Nr1d2, Rtraf, Saysd1, Gm48395, Ecd,
Fam149b, Pofut4, Zswim8, Ndst2, Ap3m1, Adk, Gm23502, Vdac2, Comtd1, A430057M04Rik, Lrmda, Gm47601, Polr3a, Gm26660, ENSMUSG00000077081, Anxa11, Slmap, Pde12, ENSMUSG00000096052, Mir7672, Arhgef3, Ccdc66, Selenok, Sfmbt1, Glt8d1,
Spcs1, Pbrm1, Gnl3, Uqcc5, Bap1, Phf7, Sh3bp5, Ncoa4, Ogdhl, Ercc6, Mapk8, Glud1, Shld2, Prxl2a, Txndc16, Gpr137c, Styx, ENSMUSG00000115275, Ddhd1, Mir5131, Gmfb, Cgrrf1, ENSMUSG00000061510, Gm10371, Gm49132,
Gch1, Fbxo34, Ktn1, Naa30, Parp2, Rpph1, Osgep, Apex1, Pip4p1, Zfp219, Gm49086, Or5au1, Supt16, ENSMUSG00000097533, Chd8, Gm43766, Mettl3, Dad1, Abhd4, Mrpl52, 4931414P19Rik, Ppp1r3e, Thtpa, Irf9, Rec8,
Ipo4, Mdp1, Rabggta, Ripk3, Sdr39u1, Gzmb, Mphosph8, Btf3-ps18, Zmym2, Ift88, Lats2, Gm49361, Sap18, Mir3077, Ska3, Mrpl57, Micu2, ENSMUSG00000097303, Cab39l, Setdb2, Nup58, Mtmr6, Sacs, Kpna3, Dleu2,
ENSMUSG00000097997, ENSMUSG00000098626, ENSMUSG00000102151, Gm37820, Rnaseh2b, Ints6, Wdfy2, Mir8098, Ctsb, Mtmr9, Hmbox1, Ints9, Zfp395, Gm48449, Dpysl2, Gm5464, Bnip3l, Kctd9, Cdca2, ENSMUSG00000114621, Rhobtb2, ENSMUSG00000114446, Slc39a14, Polr3d, Mir320,
Xpo7, Gm49293, Rcbtb2, Tpt1, Gm4285, Gpalpp1, Nufip1, Tsc22d1, 1700108F19Rik, Akap11, Dgkh, Kbtbd7, Wbp4, Elf1, Sugt1, Bora, Mzt1, Pibf1, Dis3, Klf12, Commd6, ENSMUSG00000088971, Mir5130, Kctd12, Cln5,
Fbxl3, Rbm26, Spry2, Mir17hg, Gpr180, Abcc4, Dnajc3, Ipo5, Ubac2, ENSMUSG00000102112, Gpr183, Tm9sf2, ENSMUSG00000085615, Ggact, 4930594M22Rik, Rimoc1, Gm2093, Oxct1, ENSMUSG00000087221, Wdr70, Cplane1, Brix1, Rad1, Rai14, 4930556M19Rik,
Amacr, Tars1, Sub1, Zfr, Drosha, 6030458C11Rik, Zfp622, Ank, Dap, Ropn1l, Gm49208, Cpq, Mtdh, Laptm4b, Rpl30, ENSMUSG00000115685, Rida, Pop1, Vps13b, Ankrd46, Pabpc1, Gm34529, Gm16137, Ubr5, Gm49312,
Klf10, Atp6v1c1, Slc25a32, Dcaf13, Gm49254, Oxr1, Eif3e, Eny2, Nudcd1, Trps1, Mir1907, Utp23, Dscc1, Mtbp, Mrpl13, Derl1, 9130401M01Rik, Zhx1, Gm29394, Atad2, Fam91a1, Gm24041, Ndufb9, Tatdn1, Sqle,
Washc5, Nsmce2, Asap1, Tmem71, Phf20l1, Ndrg1, ENSMUSG00000091412, St3gal1, ENSMUSG00000093387, Chrac1, ENSMUSG00000099958, Gm6569, ENSMUSG00000100880, Ly6e, ENSMUSG00000101132, Gm37042, Zfp41, Top1mt, Gfus, Ccdc166, Scrib, Puf60, Plec, Grina, Exosc4,
Cyc1, Hgh1, Mroh1, Hsf1, Bop1, Dgat1, Adck5, Cpsf1, Gpt, C030006K11Rik, Zfp251, Rpl8, Txn2, Foxred2, Eif3d, Csf2rb2, Cyth4, Triobp, ENSMUSG00000116287, Micall1, Gm10863, Kdelr3, Ddx17, Josd1, Cbx6,
Npcd, Rpl3, ENSMUSG00000105167, Syngr1, Mief1, Atf4, Rps19bp1, Gm23220, Tnrc6b, Gm49512, Adsl, Sgsm3, Xpnpep3, St13, Rbx1, Ep300, ENSMUSG00000080527, ENSMUSG00000103520, Rangap1, Zc3h7b, Tef, Polr3h, Xrcc6, Desi1, Ccdc134,
Srebf2, n-R5s41, Smdt1, Ndufa6, Gm29019, Rrp7a, Poldip3, Rnu12, Cyb5r3, Gm49463, Arfgap3, ENSMUSG00000075511, Ttll12, Samm50, Parvg, Nup50, Siral2, Atxn10, Cdpf1, Gtse1, Gramd4, Creld2, Alg12, Pim3, Hdac10,
Mapk12, Dennd6b, Sco2, Chkb, ENSMUSG00000079242, Gm44502, C230037L18Rik, Gxylt1, Prickle1, Ano6, ENSMUSG00000097643, Slc38a1, Slc38a2, Pfkm, Senp1, ENSMUSG00000097150, Ccnt1, ENSMUSG00000091050, Ddx23, Arf3, Ddn, ENSMUSG00000097414, Gm49437, ENSMUSG00000116506, Gm49442,
Tuba1b, ENSMUSG00000116223, Troap, Gm34284, Smarcd1, Cox14, Lima1, Gm49494, Larp4, ENSMUSG00000100084, Dip2b, Atf1, Cela1, Galnt6, Acvr1b, Tamalin, Eif4b, Itgb7, Slc61a1, Espl1, Gm49479, Pfdn5, Sp1, Pcbp2, ENSMUSG00000052414,
Atf7, Zfp263, ENSMUSG00000005983, Ift38, ENSMUSG00000103481, Nlrc3, Trap1, Pam16, Coro7, Nmral1, Gm15835, Cdip1, Ubald1, Nudt16l1, Gm16861, Anks3, Dnaaf8, Glyr1, Ubn1, Nagpa, Alg1, Eef2kmt, Mettl22, Pmm2, Tmem186,
Hapstr1, Litaf, Snn, ENSMUSG00000076258, Zc3h7a, Gspt1, Mir1945, Bfar, Pphln1-ps1, Rrn3, Ntan1, ENSMUSG00000099314, ENSMUSG00000098652, Abcc1, Yars2, Mapk1, 2610318N02Rik, Mir130b, Mir301b, Hic2, Gm49573, Tmem191, Lztr1, Thap7, Gm49785,
Klhl6, Klhl24, Abcc5, Gm20615, Eif2b5, Ap2m1, Alg3, Eef1akmt4, Eef1ece2, Psmd2, Eif4g1, Clcn2, Polr2h, Magef1, Vps8, Dnajb11, Tbccd1, Bcl6, Gm37419, Opa1, Hes1, Lsg1, ENSMUSG00000087605, Acap2, Ppp1r2,
Dlg1, Pigz, Gm49731, Senp5, Nrros, Rnf168, Dynlt2b, Pcyt1a, ENSMUSG00000083903, Tfrc, Rubcn, Fyttd1, Snx4, Heg1, ENSMUSG00000086324, Kpna1, Eaf2, Golgb1, Gm49599, Fbxo40, Ndufb4, Lrrc58, Gsk3b, Cox17, ENSMUSG00000095464,
Adprh, ENSMUSG00000097576, Poglut1, Tmem39a, Naa50, Atp6v1a, Rmp64, Gtpbp8, Cd200r4, Atg3, Slc35a5, Abhd10, Cd96, Cd47, Nfkbiz, Nxpe3, Zbtb11, ENSMUSG00000102101, Pcnp, Nit2, ENSMUSG00000097876, Cpox, Riox2, Nsun3, Pros1,
Chmp2b, Samsn1, Btg3, D16Ertd472e, Mir155hg, Mrpl39, Gabpa, Atp5pf, App, Usp16, Cct8, B130034C11Rik, Bach1, Scaf4, Mis18a, Eva1c, Cfap298, ENSMUSG00000116607, Ifnar1, Gm7860, Atp5po, ENSMUSG00000087190, Runx1, Cbr1, Chaf1b,
Prdm15, Gm49797, Synj2, Serac1, Gtf2h5, Sytl3, Ezr, Sft2d1, 4930506C21Rik, Gm49987, Qki, Prkn, Pacrg, Gm24794, Map3k4, 4732491K20Rik, Acat2, Wtap, Sod2, ENSMUSG00000095980, ENSMUSG00000085705, Tcte2, Afdn, Gm49936, Wdr27,
1600012H06Rik, Dll1, Tbp, Psmb1, Pdcd2, Gm5165, Lix1, Zfp51, Gm49691, Gm50433, Zfp946, Zfp213, Hcfc1r1, Thoc6, Tnfrsf12a, Flywch1, Gm16275, Kctd5, Amdhd2, Atp6v0c, Tbc1d24, Tedc2, Traf7, Tbl3, Rps2,
Snora64, Snora78, ENSMUSG00000090101, Hagh, Fahd1, Spsb3, Nubp2, Ift140, Cramp1, Telo2, Clcn7, Unkl, Ube2i, Tpsb2, Ciao3, Antkmt, Wdr24, Stub1, Wdr90, Pigq, Capn15, 1700022N22Rik, Dusp1, Ergic1, Atp6v0e,
Crebrf, Bnip1, Gm17382, Kifc5b, Phf1, Cuta, Mir3083, Zbtb9, Gm50253, Ggnbp1, Bak1, Itpr3, Uqcc2, Lemd2, Cpne5, BC004004, Mtch1, ENSMUSG00000117575, Gm36199, Pim1, Gm26885, Cmtr1, Ccdc167, ENSMUSG00000117434, Gm50017,
Glo1, Wdr4, Gm50103, Ndufv3, Pknox1, ENSMUSG00000093323, Hsf2bp, Rrp1b, Wiz, Rasal3, Zfp871, ENSMUSG00000091968, Cyp4f41-ps, Zfp472, Adamts10, Myo1f, H2-T24, Tnfrsf21, Pla2g7, Enpp5, ENSMUSG00000070209, Supt3, Cdc5l, B230354K17Rik, Slc35b2,
Hsp90ab1, 1600014C23Rik, F630040K05Rik, Mrps18a, Gtpbp2, Cul9, Srf, Cnpy3, Ubr2, ENSMUSG00000089208, Taf8, Ccnd3, Gm20517, Bysl, Med20, Tomm6, Tomm6os, Frs3, Gm21981, Treml2, Gm9191, Dazl, Plcl2, Tbc1d5, Satb1,
ENSMUSG00000103753, Rab5a, Sgo1, Zfp959, Mpnd, Sh3gl1, Chaf1a, Ubxn6, Mydgf, Dpp9, Ticam1, Plin3, Kdm4b, Mir6977, Ptprs, Lonp1, Ndufa11, Vmac, Rfx2, Clpp, Alkbh7, Gtf2f1, ENSMUSG00000109739, Khsrp, ENSMUSG00000080455,
Gm17133, Tmem232, Vapa, Rab31, Ppp4r1, Ankrd12, Washc1, Rab12, ENSMUSG00000073374, Myl12b, Emilin2, Spdyaos, Wdr43, ENSMUSG00000117637, Ypel5, E330032C10Rik, Dpy30, Birc6, Strn, Cebpz, Ndufaf7, Rmdn2, Cyp1b1, Dhx57, Thumpd2,
Eml4, Kcng3, Gm19696, Zfp36l2, Thada, Srbd1, Rhoq, Socs5, Mcfd2, Ttc7, 4833418N02Rik, Gm30794, Foxn2, Crem, Zfp438, Arhgap12, Epc1, Mir1893, Gm28529, Rab18, Ccny, Thoc1, Esco1, Snrpd1, Rmc1,
Npc1, Cabyr, Osbpl1a, Hrh4, Zfp521, Taf4b, Gm50035, Gm15328, Trappc8, Rnf138, Mapre2, ENSMUSG00000086287, Ino80c, Galnt1, Rmp24, Mocos, Slc25a46, ENSMUSG00000092124, Ammecr1l, Polr2d, Gm26533, Sft2d3, Map3k2, Wdr36, Mir6361,
Nrep, Gm10549, Srp19, Fam13b, Fam53c, Kdm3b, Egr1, Etf1, Hspa9, Sil1, Gm50149, Matr3, Ube2d2a, Gm41693, Cystm1, Ankhd1, Slc35a4, Apbb3, ENSMUSG00000065145, Pcdhgc3, Diaph1, Hdac3, Rell2, Gnpda1, Spry4,
ENSMUSG00000118257, Nr3c1, Rbm27, Gm4013, Tmed7, Eif1a, Commd10, ENSMUSG00000117588, Dmxl1, Srfbp1, Snx2, Cep120, Phax, Aldh7a1, Lmnb1, Slc12a2, Smim3, Dctn4, Rps14, Tcof1, Hmgxb3, Slc26a2, Mir145a, Grpel2, 1500015A07Rik,
Txnl1, Wdr7, Fech, Nars1, Gm50368, Malt1, Oacyl, Sec11c, Prelid3a, Psmg2, Cep76, Ptpn2, Seh1l, Gm26910, Rnmt, Mims1, 4930503L19Rik, Stard6, Mbd2, Mex3c, Me2, Mbd1, Dym, Smad7, Gm20544,
Smad2, Ark2n, ENSMUSG00000056682, Atp5f1a, Haus1, ENSMUSG00000087838, Adnp2, Naa12, Txnl4a, Slc66a2, Ctdp1, Gm50209, Cndp2, Timm21, Fbxo15, Rttn, Mir6359, Gm45871, Tesmin, 1810055G02Rik, Gm36608, ENSMUSG00000117739, Chka, ENSMUSG00000082848, Ndufv1,
Mir6985, Kdm2a, Lrfn4, Rce1, Top6bl, Rbm4b, Ccs, Ccdc87, Peli3, B4gat1, Gm50388, Pacs1, Sf3b2, Gm50203, Eif1ad, Banf1, Ccdc85b, Snx32, Ovol1, ENSMUSG00000117861, Kat5, Rela, Scyl1, ENSMUSG00000043488, Neat1,
ENSMUSG00000098986, Pola2, Mrpl49, Fau, Cdca5, Zfpl1, Sac3d1, Snx15, Arl2, Ehd1, Gm14963, Rasgrp2, Rps6ka4, Ccdc88b, Prdx5, Trmt112, Esrra, Kcnk4, Gpr137, Bad, Vegfb, Macrod1, Otub1, Naa40, Rcor2,
Spindoc, ENSMUSG00000099923, Atl3, Slc3a2, Wdr74, Nxf1, Taf6l, Polr2g, Bscl2, Ubxn1, Ints5, B3gat3, Eml3, Rom1, Tut1, Eef1g, Rab3il1, Fads2, Fads1, Fen1, Tmem258, Ddb1, Tkfc, Vps37c, Prpf19,
Ccdc86, Mrpl16, Stx3, Or10q3, Patl1, Dtx4, Gm37997, Gna14, Gcnt1, Carnmt1, Gda, 1110059E24Rik, Abhd17b, Apba1, Pabir1, Pum3, Rcl1, Plgrkt, Cd274, Uhrf2, Sgms1, Sgms1os1, Minpp1, Gm54639, Rnls,
Stambpl1, Hectd2, Ppp1r3c, Tnks2, Kif11, Hhex, Gm38345, Fra10ac1, Tbc1d12, Pdlim1, Aldh18a1, Gm27042, Tctn3, Entpd1, Ccnj, Arhgap19, Frat1, Rrp12, Mms19, Ubtd1, Hoga1, Avpi1, R3hcc1l, Hps1, Gm16244,
Got1, Slc25a28, BC037704, Cutc, Cox15, Chuk, Cwf19l1, Bloc1s2, Gm50323, Scd4, Slf2, Mrpl43, Twnk, ENSMUSG00000117848, Kazald1, Fbxw4, Oga, Armh3, 4930505N22Rik, Hps6, Ldb1, Pprc1, Nolc1, Cuedc2, Slc68a1,
Arl3, Sfxn2, Cnnm2, Pcgf6, Taf5, Pdcd11, Atp5mk, Gm50281, Gsto1, ENSMUSG00000092966, Itprip, Xpnpep1, Add3, Smndc1, ENSMUSG00000117768, Dusp5, Gm50394, Gpam, ENSMUSG00000118099, Acsl5, Casp7, Dclre1a, Nhlrc2, Ccdc186, Slc18a2,
Gm29261, Rab11fip2, ENSMUSG00000091378, Cacul1, ENSMUSG00000092655, Eif3a, Csf2ra, Nmt2, Rpp38, Meig1, Fam107b, Optn, Camk1d, Sec61a2, ENSMUSG00000085818, Usp6nl, ENSMUSG00000118578, Atp5f1c, Kin, Gm37851, Gm37975, Pfkfb3, Rbm17, Trdmt1, Hacd1,
Arl5b, Nsun6, ENSMUSG00000086340, Mir7655, Mllt10, Commd3, Otud1, Pdss1, ENSMUSG00000069136, Psd4, Ehmt1, Arrdc1, Nelfb, Man1b1, Dpp7, Uap1l1, C8g, Fbxw5, Edf1, Phpt1, ENSMUSG00000087595, Tmem250, Qsox2, Gpsm1, Inpp5e
